Organism: Schizosaccharomyces pombe
Source: Gene Ontology annotations
Aspect: cellular component
Evidence codes: IBA biological aspect of ancestor; IDA direct assay; IEA electronic annotation; IPI physical interaction

Genes annotated directly (2):
- uaf2 (U2 auxiliary factor small subunit Uaf2): part of, IDA PMID:12374752; IPI PMID:26215567; IEA; IBA
- prp2 (U2 small nuclear RNA auxiliary factor small subunit, U2AF-59): part of, IDA PMID:12374752; IPI PMID:26215567; IBA

GO term: U2AF complex
A heterodimeric protein complex consisting of conserved large and small U2AF subunits that contributes to spliceosomal RNA splicing by binding to consensus sequences at the 3' splice site. U2AF is required to stabilize the association of the U2 snRNP with the branch point.
Identifier: GO:0089701
Synonyms: U2 accessory factor; U2AF
Parent terms: is a nuclear protein-containing complex
